Organism: Homo sapiens
Source: HGNC gene groups

Members (2):
- TRMT2A (tRNA methyltransferase 2A)
- TRMT2B (tRNA methyltransferase 2B)

Gene group: 7BS C5-uridine RNA methyltransferases
References: PMID:39351878.
Identifier: HGNC group 3365
Parent terms: subgroup of 7BS DNA/RNA methyltransferases
